# psychosis

Organism: Homo sapiens
Source: Harmonizome dataset GWASdb SNP-Phenotype Associations
Set type: phenotype
Association: gene-phenotype associations by manual GWAS curation
Measurement: genetic association by data aggregation from genome-wide association and other genetic association studies

A disorder characterized by personality change, impaired functioning, and loss of touch with reality. It may be a manifestation of schizophrenia, bipolar disorder or brain tumor. (Experimental Factor Ontology, EFO_0005407)

Genes (319):
SLCO1B1, MEIS2, COL27A1, ADGRV1, PDE4D, PRKAR2B, EHF, SPOPL, SOX5, SLC26A9, FHOD3, RNF144A, COL21A1, CLMN, ANKS1B, ASTN2, PPA2, ZNF202, CNTNAP5, PPARD, ATF7IP2, TRIM9, SLC24A3, CDH13, SHISA9,
RBFOX1, MCC, NALCN, PVT1, KIRREL3, TRPM1, PRRC2A, AGBL1, MTARC2, PHEX, POLR3B, ZNF831, FGGY, TRIM44, ELMO1, RGS6, JADE2, SENP7, ME3, CAMK1D, KCNV2, PAG1, CACNA2D2, MBP, STYX,
CCDC40, TANK, MTUS1, RBFOX3, ZAP70, SYNPR, MUC16, FARP2, EPHX2, PTK2B, PICALM, RFFL, HDLBP, UNC13C, COG6, KIAA1217, DLGAP1, RPS6KA2, ATP9A, FOXK2, ERLEC1, DLC1, ADARB2, MDGA2, LOC100507377,
PALM2AKAP2, SEZ6L, ADCY2, ESRRG, LRRK2, NKAIN3, SRGAP3, EGFL6, LEKR1, TLK1, BTG4, SLC4A5, NIPAL1, DNAJC5, KDM5A, PSD3, CNTN4, LOC100134391, DSCC1, GLIS3, SNX24, NALF1, CERS2, PAIP2B, LINC00316,
RASGEF1A, FREM1, GALK2, ASAP1, BCAS4, CSMD1, MLIP, CTPS2, LDB3, SIRPA, CNTN1, KCNH2, ZBTB16, ANXA10, SMAD7, BPIFC, PAX3, CAMKMT, MED12L, BSN, ARID1B, NTRK3, EDA, LOC145845, CHRNA2,
CTDSPL, NTN1, LINGO2, OSMR, TAFA1, MAGI1, TBC1D7, LAYN, ASB1, LPO, LONRF3, RAP1GDS1, SLC6A11, CLEC7A, CSGALNACT2, AFAP1L1, LOC349160, SMG1, LOC284788, CHST11, ZNF423, MPO, TAP1, RBMS1, LHFPL3,
LRP1B, GLP2R, CNTN5, SNTG2, CMIP, THSD4, SLC25A21, CA10, TRAK1, SNTG1, SEMA6A, SUCLG2, KCNIP4, TMEFF2, TOGARAM1, RPS15A, NAV2, TRAM2, BCAS1, FAM124B, SPAG16, C12orf42, GABRG3, OSBPL10, PDGFRL,
TENM2, AGBL4, MEF2C, DGKB, CAPS2, CLEC4A, VILL, MAST4, AGR3, ANO7, SEPTIN2, VWA8, PCLO, ADGRF3, ARHGAP15, COL23A1, LINC01588, DNAI2, ABCC9, MDN1, GALM, SLC13A3, ZDHHC14, DLG2, LOC643339,
CLECL1, LOC100288181, PRICKLE2, RELN, SH3GL2, TCF7L1, GAS6, SGMS1, ANO4, HDAC9, CCDC12, ANXA9, AKAP6, ESRRB, SEL1L2, KLHL3, MACROD2, LOC100506446, CACNA1A, FGF14, ZNF816, PREX1, SLC35F1, CFAP58, STK31,
SLC1A1, VTI1A, GORASP2, FHAD1, WDSUB1, POLA1, SORL1, COL6A2, RARRES1, ITGA9, NTM, MTUS2, TSHZ2, MORN5, CLSTN2, SH3TC2, VWC2L, ZNF681, GLG1, PUM1, CNTNAP2, LINC00583, AMPD3, RHOA, AKAP13,
EXOC4, SLC9A2, FHIT, TAFA4, GRM7, ATP1A4, ADD1, GABRG1, SEMA6D, LPP, AFF3, TMTC1, RAB3C, LINC01550, MAGI2, CCDC146, ATRNL1, SECISBP2L, ZNF365, ACVR1, KDM4D, HCN1, RBM45, CHRNA3, PRKCH,
SPPL3, ROR2, EPB41, HTR4, ADGRG1, TSPAN9, SYK, SLC38A1, SLC35H1, PSMA8, SP100, ZNF638, PPM1E, ACYP2, GALNT10, TRDN, SLC22A4, CELF2, PRDM16, ATP2C2, DOCK2, TAF2, DHX57, TTC39C, DOK6,
CRTC3, PCDH9, KRT4, DMD, CUBN, TEX14, GDPD4, FBN2, SLC12A8, PRKCE, RCSD1, P2RY14, GPC4, MATN2, NRG1, ANXA6, DIO3, TRPC4, MRPL19

Link: http://jjwanglab.org/gwasdb/gwasdb2/gwasdb2/go_trait/HP:0000709
